Organism: Homo sapiens
Source: miEAA, miRTarBase mature

microRNAs (20):
- hsa-miR-25-3p
- hsa-miR-222-3p
- hsa-miR-744-5p
- hsa-miR-125b-5p
- hsa-miR-505-5p
- hsa-miR-31-5p
- hsa-miR-455-3p
- hsa-miR-181b-5p
- hsa-miR-26b-5p
- hsa-miR-18a-3p
- hsa-miR-331-3p
- hsa-miR-320a-3p
- hsa-miR-186-5p
- hsa-miR-324-3p
- hsa-miR-34a-5p
- hsa-miR-769-5p
- hsa-miR-769-3p
- hsa-miR-615-3p
- hsa-miR-504-5p
- hsa-miR-877-5p

microRNA set: SRRM2
